Organism: Homo sapiens
Source: DisGeNET, curated associations
Class: Mental or Behavioral Dysfunction

Associated genes (5):
- AANAT (aralkylamine N-acetyltransferase): score 0.30; CTD; 1 papers
- CRY1 (cryptochrome circadian regulator 1): score 0.30; CTD; 0 papers
- NFIL3 (nuclear factor, interleukin 3 regulated): score 0.30; CTD; 1 papers
- RORC (RAR related orphan receptor C): score 0.30; CTD; 1 papers
- BHLHE40 (basic helix-loop-helix family member e40): score 0.30; CTD; 1 papers

Disease: Non-24 Hour Sleep-Wake Disorder
UMLS: C0751759
